MP0001764 abnormal homeostasis
Mus musculus, Enrichr library MGI Mammalian Phenotype Level 3

Set type: genes associated with a phenotype

Genes (2642):
hph1, HLB396, Slc24a2, Egln2, Inpp5k, Scarb1, Cd36, Slc4a1, Ptger1, Ltb4r1, Sfrp1, Rarg, Pik3ca, Txnip, Bdkrb2, Gngt1, Dtnbp1, Hsd17b4, Dgat2, Slpi, Idd5.1, HLB212, Cadps, Bglap2, Rictor, Nr1d1,
Gfap, Cflar, PRU1, Cd200, Gk, Ryr1, Tfr2, Lyn, Ncor1, Ethm4, Nherf1, Kcnj11, Sod1, Hdlq32, Slc30a7, Fev, Hrh4, Atf4, ALBQ7, Cldn2, Ahr, Nppa, Adam17, Lcat, Slc11a2,
Casr, Insq4, Epb41, Nos3, Ua1, Sucnr1, Chkb, Igf1sl3, Sirt7, Kiss1r, Kcnh2, Abcg8, Fyn, Ramp1, Klra17, Txndc2, Tgq1, Hif1an, Mbl1, Fabp7, Bcr, Vtn, Runx2, TMRB2, ALBQ5,
Fermt3, Pten, Ucp1, Bad, Akap8, Npr3, Bmpr1a, Nos2, Prkdc, Bbs1, Star, Ebi3, Cdsn, Bdt3, Il1b, Mycn, HLB561, Rev3l, Foxc1, Rab3a, Hdlq5, TGQ19, Mark3, Tanidd2, Lcp2,
Myh6, TGQ6, Cxcl14, Klf5, TCNQ5, Phyh, Gria1, Gpx1, Fshr, F11, G6pc2, Mgmt, Gna13, Irf1, Slc46a1, Inhba, Myo18b, Mfap2, Ucp3, RGSC273, Ireb2, Abca7, Rgs7, Pabr2, Pask,
Insq8, Sh2b1, Hsd17b7, CHOHD2, Aqp9, Itgb4, Zbtb20, Calr, TGQ25, Abca1, Cq3, PNC, Hdlq14, Lama4, Apba2, Sstr2, Nhdlq10, Col4a1, Avpr1a, RGSC663, Bbc3, Lias, Zfp950, Cited2, TGQ18,
B4galt1, Nidds, S1pr2, Insq3, Gba2, Hom1, Slc18a3, Rps6ka4, Lgals3bp, Npas3, Entpd1, RNL20, Kng1, Ffal1, Chab4, GLS001, Egr1, Pdgfra, Ucn3, Neu1, Card9, Slc7a7, Lpn2, Gpr50, Nup133,
Neil1, Cd40lg, GPG1, Diht, Fth1, Trh, Datd, bh, Stat5a, LRM2, Selplg, Mtor, Cyp24a1, Ptpn11, Chol11, Pctp, Phip, Ache, Il4ra, Trigq2, Wdtc1, Il12rb2, Taf4b, Gys1, Hoxa13,
Hadhb, Avpr1b, Npr2, Rgs5, Pyy, Sgcd, Slc22a5, Akr1b7, Galc, Gjb2, Foxg1, TGQ24, Men1, Epha3, Dtx1, Nhdlq1, Myg1, Slc2a9, OBRQ17, Cd33, Arsa, Fbn1, Wt1, Nhil2, Hdlq23,
Kcp, Cd38, Cd59b, Chlq15, Nuak2, Lmr13, Il31ra, Myog, Hdc, Gne, Bcl2, Umod, Gpsm1, Grem1, Smarca2, Sox3, Idd14, TGQ29, Plast2a, Kcna1, Mobq5, Nsdhl, Socs7, Mapk13, Nhil5,
Mark2, Npy1r, Atp2a2, Ace, Crhr1, Cpb2, Inpp5d, RGSC832, Abca2, Dbmc1, Lipg, HLB299, HLB349A, Apoa5, Intu, Tbx21, Pnpla6, Slc16a2, HLB295, Tnfsf4, Bmp2, Ss18, Tnc, Slc30a8, Myl2,
Cd209d, HDLQ52, BGLU8, Nhdlq3, Fads2, Adipor1, Il1r1, Acvr2a, Ryk, Gipc1, Dbx1, Lyz2, Flna, Vgf, Sgca, Lmr4, HLB594, Hlq3, Mthfd1, Nkx2-2, Gpr39, Gcm2, Slc51a, Aco1, Abcg2,
Il17a, Sptb, Lch, Lepr, Col4a4, Vdr, Abcg5, TGQ11, Otx1, Epas1, Man2a1, Luzp1, Slamf6, Gata2, Heg1, Ybx1, Pdha1, Plek, Cd63, Hdac7, Tollip, Tbdr1, Ift172, Disp1, Zfpm1,
Hdlq44, Cyp2e1, Cyp11a1, Cideb, Insq2, E2f1, Dsg4, Ankrd17, Cyp1a2, HMTB5, Scnn1a, Nidd5, Actb, Sun1, Cdk4, Ndufs4, Tlr7, HLB250, Myl7, Idd19, Adrb1, Runx1, Mlepq2, Lptl2, Hdlq33,
Akp3, Idd16, Chol8, Hamp, RGSC172, Nmbr, E2f5, Kcnc1, Rb1cc1, Ercc5, Map1b, Junb, Trex1, Prrx1, Samsn1, Prkg1, Alas2, Hdlq38, Gnptab, Il6ra, Cyp17a1, Pdk4, Nhlh2, Magel2, Mir33,
Tlr2, Grhl3, Rbp7, Il1rn, Casp4, Ace2, Il12b, Mlepq1, Sctr, Fl2sa, Atg5, Mmut, Plcg2, Prlhr, Npepps, Pla2g1b, C5ar2, Idd17, Hmbs, Ighmbp2, Gtf2ird1, Igtp, Abcc4, Nidd6k, ALBQ6,
Hand2, Ercc8, Hmgn3, Sh3bp2, Tab1, Fto, Tfap2b, Macf1, HLB446, Wnk4, Notch2, Lhx3, Csf2, Il18, Braf, Lats2, Bglap, CKDBP2, DIBG1, Gp1ba, Iqgap2, RGSC916, Igf1sl1, Zeb1, Lims1,
Idd9.1, Il25, Uaca, BGLU10, Tgls1, Igf2bp1, Pah, HLB300, Jup, Pde8a, Slc12a7, Tbx4, Pex2, Triglq2, Hnl, CHOHR1, Hdlq50, Prop1, RNL25, Lrp6, Vcam1, Chlq6, Pdyn, Slc26a3, Apc,
P2ry12, Taar1, Chlq10, Aip, Scn3a, Catsper1, Elpfm, Entpd5, Igf1sl2, Ddr2, Pcca, RGSC370, Chlq7, Klf15, Sgms2, Ablp, Hdlcl2, Krt1, Lep, Nr5a1, Lin7c, Hdl4, Tek, BGLU4, Stat3,
Scarb2, Hdl40, Mitf, Chlq11, F13a1, Meox2, Cnmd, Adip1, Gcnt2, Pros1, Lipc, Taf4, Zfp385a, Hck, Adra2a, Sytl4, Giq1, TGQ26, Ggt1, Mchr1, Ldb1, Akt1, Gba1, Hdac3, Nidd2n,
RGSC453, Liph, Il10rb, Cysltr2, Slc6a18, Htra2, Ppara, Prokr1, Eln, Plast1b, TGQ13, Fkbp1b, Smad6, Dvl3, Cdkn1a, Rptor, Nfkb2, Efnb1, Slc5a3, Idd25, Lbw2, Vav2, Sftpb, Cebpb, Mefv,
Tgfbr1, Cacna1d, Pik3cg, Wnk1, Abca5, Mug1, TMRB1, Ttr, Cav3, RGSC1472, Pde4d, ELPT3, Gp6, Uros, Mgam, Tgm1, Aprt, Acsl4, Drsi, Spon2, Hdlq34, Tfam, Zfand5, Asah1, Idua,
Lore1, Ass1, P2ry2, Npr1, Chrna7, Tlr8, Apob, Abcd1, Tbx19, Tiparp, Pds5b, Gjb6, Gcnt4, Cckar, Adipoq, Lhb, Ifngr1, Nidd2k, Etv6, Tlr5, Btk, Chst8, Gdcr1, Trafd1, Npas2,
Itga7, Alox5ap, Lta, Aqp3, Arid5b, Hsl1, Vnn1, Dag1, Ddx20, Glud1, Mecp2, Pdlim3, Slc22a6, Nrg1, Hrg, Crk, Stard3, Pnmt, Hdlq30, Abcc3, Bco2, Mirb, Hprt1, Tbx3, Vegfc, Bodwt1,
Aga, Hps3, Zfpm2, Cyb5r4, Cd180, Mpv17, Casp12, HIPQ1, RGSC833, Igfbp3, Cavin1, Galp, Ath9, Cacna1e, Rxra, Npc1l1, Imgt1, HLB240, Nhdlq2, Slc40a1, Hdlq31, Ptgs1, Kif5a, Slc39a2, Retnla,
Adora2a, Cd40, Ikbkg, Cyp27b1, Plec, Bwt1, Scd1, Hspa1b, HLB206, Apoa1, Rho, Runx3, TGQ28, Aqp5, Chlq1, Galt, Cxcr4, Hoxa5, MVWF2, Ctsk, Uox, Cxcl10, Idd16.1, Hs2st1, Tbx1,
Chldq1, Lith14, Sertad1, Lipq3, Tal1, Mbtps1, Prf1, Ifih1, Gnrhr, Prkaa1, Dbm3, Arx, Nfatc2ip, Ccr5, Tglq5, F2rl2, Ada, Slc4a7, Chrm3, Slc7a11, Pilrb1, Tsc1, Fbgl1, Arg1, Rbl1,
Gabbr1, Ak1, Senp2, TGQ9, Upp1, Myt1, anx, Fbxw7, ALBQ4, Creb3l3, Smarca4, Rrm2b, Tpst2, Mapk6, Hexa, Nfkbib, Timp3, Mapk3, Lmr17, Htas2, RGSC484, Hpgd, Icosl, Rigi, Pax6,
Fcer1a, Chab7, Rab27b, Galnt3, Cxcl5, Eomes, Chlq2, L4JUS12, Lipa, Jmjd6, Dbh, Irf3, Nbea, Mpl, Cyp11b2, Pxmp2, Smarcb1, Pnrc2, Alox5, Maoa, Egfr, Chd2, Adora2b, Tcrd, Acsbg1,
Lipq2, Crtc2, Hand1, Fgg, RGSC679, Hcar2, Kcna3, Mat1a, St14, Pth1r, Tcf21, Stk39, Uhmk1, Apex1, Hap1, Ins2, Atp2b2, RGSC1566, HLB592, Cubn, Sstr4, Tnfrsf1b, Zbtb16, Ap3d1, Cry1, Hmx2,
Lhx2, Hmdc, HDLQ56, Obsty5, Pou3f1, Enpp2, Ern1, HLB477, Ethe1, Bag6, Hdlq25, Apoc1, Abcb7, Rttn, Cisd2, Plp1, Hypism, Plcl2, Rasgrf1, Nampt, Rapgef1, 2610005L07Rik, HLB242, Dbmc2, Scnn1g,
Nphs2, T2dm2, HLB243, oed, Mapkapk2, Socs2, Hdl6, Tgif1, Atmin, Gjb1, Mrtfb, Aldh5a1, Nr1i3, Lprq1, Pax3, Pck1, Lmr9, Inppl1, Adcy6, Adgrg2, Arhgdia, Tnfrsf13b, Prkci, Btc, Gab1,
Tchol1, Itgav, Ncoa3, RGSC846, Pglyrp2, Xylt2, Npy2r, Hrh1, Ren1, Hmox1, Eif2s1, Sele, Nnt, Klf1, Cr1l, Ptgir, Cyp4a10, Esr1, Gsk3b, Cyld, Cdk5, Proz, Ltbr, Lith12, Tnnt2,
Nhil3, Dvl2, Spsb2, Pkd2, Large1, Lama2, Ncoa1, Jak2, Il23a, Gys2, Ntf3, Neu4, Il12a, Mus81, Tdp1, Sh2b2, Eng, Flcn, Vipr2, Trhr, Snord116, Foxp2, Nceh1, Alms1, Tnfrsf10b,
Bcl6, Hdlq12, Psmc1, Nfe2l2, Cers2, Fadd, Mvwf, Hdlq36, Thrsp, M6.11.6DJBA, Prkar1a, Slc17a6, Dbt, Fasl, Anxa2, Prkar2b, Lhcgr, Vmbic8, Lpcat1, Ucp2, Prox1, Dnmt3l, Hdlq51, Apom, Mkks,
Ckm, Bloc1s4, Tglq6, Nr2f2, Hdl3, Fasn, Ccl2, Aifm1, Ptger3, HYPN2, Plin1, Rps6ka3, Il4ppq, Fosl2, WW1, Hdlq49, TCNQ2, Slc6a2, Has2, Itga3, Abcb11, Ucn2, Hif1a, Hcrt, Grb14,
Septin5, Ubr3, RGSC545, Hmtb3, HMTB8, Lpin1, Slc7a9, Cert1, Drd1, Folr1, Traf6, HLB290, Tcf3, Hoxa1, Gcg, Itch, Morf4l1, Ercc2, Casp8, Shmt1, Pik3r2, Lrp5, Oca2, Insm1, Ano1,
Gas6, Prdx6, Guca2b, Adcyap1r1, Chlq13, Slc37a4, Gdf3, RGSC160, Caprin1, RGSC629, Alpl, Foxs1, Pank1, Sirt6, Malrd1, Agxt, TGQ4, Bloc1s6, BGLU7, Mn1, Pknox1, Fcgr2b, Ghsr, Nupr1, RGSC522,
Lhx4, Chab1, Zmpste24, Hmga1, HMTB4, Eif2ak4, Rims2, Gna12, Hypn, Egln3, Klf2, Rtn2, Serpinb9, Lbx2, Insq7, Slitrk1, Pla2g4a, Srf, Bdnf, L4JUS25, Plcb2, Cpt1c, Mtmr3, Xpc, Abcg1,
Sec14l2, Ift57, Tmod1, Pou1f1, Pax8, Jund, Hpn, Bag3, Terc, Slc25a13, Prkce, Mavs, Phex, Capn1, KAL006, T2dm1sa, TGQ10, Nhdlq4, P2ry13, Rpe65, Spp1, Cidea, Noct, Shoc2, Mertk,
Treh, Ldlr, TGQ23, SSRQ1, Slc4a4, Clock, Dpp4, Ssr1, Grid2, Ngfr, Sc5d, Hdlq4, Sgpl1, RGSC528, Aqp8, Chab6, Agtr2, Aqp4, Idd26, Myh9, Fabp4, Il36rn, Slc4a3, Grb2, St3gal5,
S100a10, Lgr4, Foxo3, HLB560, Scgb1a1, Tanidd3, Clca1, B2m, HLB397, Nil, Trpc2, Ercc1, Sftpd, Kcnq1, Thra, Htas4, Rce1, Hbb-b1, Ube4b, Plscr3, Pabr1, Mc4r, Thbd, Prss8, Insig1,
Angptl4, Dicer1, Robo4, Foxl2, Syne1, Nkx2-3, mt-Nd6, Hdlq45, Mafa, Elovl4, Tyk2, Gnpat, Pip4k2b, Srebf1, Eya1, Tgyl1, Diaph1, Crb1, Lamtor2, Hopx, Kcne1, Hdlq6, Dgkb, Wrn, Cd1d1,
Ap3b1, C3ar1, Rai1, Cltrn, Hdlq42, Hlq4, Selp, Bmp4, Stard4, Smad5, Renbp, Hexb, Agtr1a, Bfq1, Il1a, Chab3, Dmbx1, Decr1, Tglq1, Nckap1l, Fuz, Gp1bb, Map3k7, Cdk2, Bsnd,
Ndst3, Ces1d, Exoc6, Trp53, Sptlc2, Plast2b, Gnas, Mocs1, Pemt, Ccni, Bcl3, Ramp2, Slfn2, Pou4f3, Pkcal, Rbp1, Ubb, Adrm1, Pitx2, RGSC477, OBRQ15, Gpd2, Plin2, Hdac2, Eif2ak1,
Thim, Dlx2, Idd6, Nidd7k, CA001, Hdlq40, Hdlq15, Cdh1, Ppm1l, Eif4ebp1, Clcnka, Mlph, Lrp1, Prkag3, FPW, Ptdss2, Hdl34, Slc20a1, Fglu, GLU5, Zfp35, Tmprss6, Dio2, Gdf9, Fah,
hubb, REPRO19, Parva, Apoc3, Gna11, Ndn, Inha, Gstm1, Cd14, Pdpn, Kras, Ntsr1, Nme2, seb, Insq9, Gast, Gata3, Chlq8, Pcbd1, Tcra-J, Abca12, Psap, Fgf21, Ctsa, Prkcd,
Trpm6, Pdc, Pnpla8, GENA383, Nras, IDD11NOD, F2rl1, Prkab1, Ethm2, Marchf7, Gnaq, Abca4, Kcnn4, Lpar4, Bglu2, Gck, Slc47a1, Fxn, Dbm1, Ddi2, Lilrb4a, Nfkbia, Ltf, Dmd, Gsx2,
Adipor2, C1galt1, Col4a2, Fst, BGLU5, Hdlq24, Cd300lf, Pcyt1b, LRM1, Xdh, Sord, Foxn1, Slc34a1, Ifnb1, Tph1, Htr4, Bcl2l11, Grm8, Kcnk3, Chab2, Idd10, Dync2li1, KAL007, Ror2, Ror1, Rora, Il6, Apoa2,
Pnhdlc2, Ctsc, Cacna1c, Mgat2, Mogat2, Gluchos3, Hmtb2, HLB239, S100a9, Ercc6, Slc22a8, Spink1, Qki, Dbsq3, Nos1, Prdx1, Whrn, Ackr1, Map2k1, Mttp, Ctnnb1, Lmr5, Mglcq1, Tglq2, Nhlrc1, Lmr12,
Trpv4, Slc34a3, Hsd11b1, Hdlq37, Idd12, Pon1, Nidd1n, Nidd3k, Tshr, Rag2, Mstn, BLITE, Pbx3, Gli3, Ptk2, Srsf10, Trpm4, Vkorc1, Igf1r, UREHR1, Chldq2, Glis2, Procr, Kcna6, Ppargc1a,
Oxt, Tpo, Edaradd, Gckr, Ica1, Snrpn, Abcd2, Abca3, Plekha1, TGQ14, Ndst1, Per1, Acss1, Dnase2a, Fgfrl1, Sstr5, Cdh13, Hdlcl1, Ntrk2, Atp7b, RGSC627, Opn4, Khdrbs1, Plagl2, Spink5,
Elovl3, CHOHR2, Acacb, Hccs, Dbmc3, Fbln5, Gsn, Hnf4g, F2rl3, Akr1b1, Atg7, Nhdlq8, Corin, Stzid2, Hsd11b2, Idd21.1, Prokr2, Egln1, Mrtfa, Nidd1k, Cyp19a1, Ece1, Nucb2, Chrng, Foxp1,
Terf1, RGSC855, PCDHA, Ltry, Lptl1, Calcrl, CHOHD6, Cyp1a1, Gata4, Gnai2, Tubb1, HLB586, Lmf1, Afp, Fcgrt, Bhlha15, Pnhdlc3, GPG2, Prodh, Chgb, PRU2, Scg5, Dbf, G6pc3, Dlg5,
Drd2, GPG5, Vasp, Col4a5, Ahsg, Enah, Mif, Sync, H19, Tm7sf2, Cldn7, Dbsty3, Serpinc1, Rag1, Cxcr3, Stat5b, Galk1, Faah, Pdcd1lg2, Scp2, Dao, Msx1, Pcsk1, Hrh3, Smo,
Itgb3, Pik3cd, SCPT, TGQ27, Prnp, Fl1sa, Pcyt2, BGLU11, Acvr2b, Pla2g15, Acadm, BPCK, Trp73, Extl3, Dgat1, Mlycd, Atxn2, Adamts1, Rbp2, RR2, Mob1a, Chrd, Ephb6, Smn1, Cd28,
Mapk7, HLB258, Rph3al, Dgkz, Mpzl3, Rtel1, Iapp, Abcb1a, Atp12a, Retn, Mgrn1, Ldlrap1, Ip6k1, Ccr2, Sox2, Trpv6, Pex7, Hnrnpd, Acads, Anxa7, Itgb2, Cq6, Rspo2, Angptl2, Mobq6,
Insq10, Ifng, Stim1, HLB505, Kdm3a, RNL43, Cyp27a1, Mcoln1, Lbr, Inhbb, HLB216, Slc26a1, Lprq4, Stzid, Map4k2, Mgll, Hyal2, Sort1, Il22, Cdh2, Nr1i2, TGQ17, Actc1, Atox1, Cbl,
Tymp, Peli1, Nme1, Aqp7, Axl, Ptdss1, Anapc2, Camkk2, Dysf, Mmp19, Mboat4, Cav1, Kcnb1, S1pr3, Mtx1, Arrb2, Dnajc3, Timp1, Bcl2l12, Heph, Stk11, Atf2, Slc2a1, Hras, Orai1,
Ly6a, Pkp2, Insr, Ptpn9, Idd9.2, Osr1, Idd9, Hpd, Ldha, Idd4, Pnliprp2, Pomc, Foxa2, Drd3, Lmr15, Ikbkb, Abl1, Nr0b1, Grip1, Nr5a2, BGLU6, Nkx2-5, Pepd, RGSC668, Bicc1,
Mpg, Tll1, Myo1e, Prkaa2, Bak1, Npy5r, Hdl1, Dmpk, M6pr, Cyp7b1, Rgs10, Smpd3, Pycard, Zdhhc13, Apoa4, Pnpla2, HLB395, Cybrd1, M2JRT, Tbk1, Tnks, Pon2, Ing4, Hmtb1, Shox2,
Ctss, H2-M3, Hadha, Vav3, Rabggta, Mrc1, Ccr3, Fgf23, Brs3, Gluchos1, Enpp1, Ildr2, Slc4a10, Tgfbr2, ALBQ3, Nhil1, Ppp1r3a, Gnai1, Cbfb, Bsbob3, Chol9, Cartpt, Prkaca, Plpp3, Slc17a5,
Hdlq28, Stx4a, MIR106B-25, GPG4, Fxyd4, Elpt, HDLQ57, Socs3, SSRQ2, Lpn1, Tfpi, Gpam, Cacng3, Itgb8, Slc19a1, Crym, Lasp1, Klb, Hdlq43, Tie1, Calca, Adcy10, Rbms1, RGSC466, Gata1,
Slc27a1, Podxl, Chuk, Adh7, Itgb1, St3gal4, Crtc1, Nidd3, HDLQ55, Gadd45a, Thrb, Kcnab2, Per2, Sox9, Gng3, Cdkn1c, Hdl36, Hdlq21, Angptl6, Nidd4k, Arsb, Cadps2, B9d2, SKC38, Maob,
Hoxb4, Mc5r, Nphp3, Abcc8, Kifap3, Tcq2, Fgf18, Trpv1, HDLQ53, Stc2, Nsmaf, Hdl2, Notch1, Slc23a2, Galns, Foxp3, Slc13a1, Slc2a2, Myocd, Ccr6, Cfi, Ephx1, Spic, Il12rb1, Gulo,
Ptges3, Pdgfc, Fpli, Lprq2, Ath2, Tbxa2r, Plpp1, Nidd1, Rps6kb1, Fstl3, Gp5, Crhr2, Fbgl2, Wdr83, Cd19, Fgfr2, Ctse, Cpe, Soat1, Hdlq18, Gpr12, S1pr1, Dab2, Ift88, Hdlq16,
Lgmn, Lamp2, Hsd3b7, Kcnj2, Adamts13, Lpar1, Serpine2, Il10ra, H2-Ab1, Hspg2, Jag1, Esr2, Pnlip, Lrp4, Klf4, HLB280, Man2b1, Timp2, Mgdr2, Ptnu2, Pou3f3, RGSC1688, Nhil4, Cacna2d2, Triglq1,
Gng7, Hba-a1, Dock1, Slc25a4, Hdlq47, Grb10, CANDY5, Treml1, Slc5a7, Tnfrsf1a, Il2rg, Rad23b, Bmal1, Atp1a1, HLB589, Slc30a3, Foxe1, Trglyd, Idd7, CHOHD5, Adora1, Wwox, Myd88, HMTB6, Cfb,
Ero1b, Aim2, Pik3r1, Ampd2, Ddo, Slc13a2, Spr, Atp4b, Twist2, Dock7, Ahi1, Adh1, Tgfb1, Sox11, Saa2, Xpa, Chlq5, Itga2b, Pdgfb, Lamb2, Lama5, GRO22, Dlg1, Hdlq2, Ptprn2,
Vim, Acaca, Rabgef1, RNL11, Nkx2-1, Hmgb1, Plg, RGSC1740, Mbsyd, Nkx6-3, Chga, Rac2, Apln, Chab5, Mib1, Aebp1, Unc13a, ELPT2, Slc35d3, Ptpn22, Bag4, Aqp1, Pdgfrb, Tlr4, Ranbp2,
HLB252, Parp1, Onecut1, HMTB9, Prkn, Irak4, Pik3cb, Dhcr24, Setd2, Lrp2, Arg2, Clec2d, Add2, Hdlq11, Tanidd1, Gpc3, TGQ5, Fermt1, Psen1, Ptgis, Nidd2, Tub, En2, HDLQ54, Kat6a,
Insq6, Dio3, Dusp1, Idd3, Acan, Hdlq27, Msra, Igfbp3q1, Tgfb2, Htr1a, Fbxl5, Kcnj10, Duox2, Mafb, Fes, Atcay, Cfh, Smad3, Sptlc1, Cacna1s, Hdl5, Fn3k, Arnt2, Ces1e, Vldlr,
Lhx5, Tlx3, Trip10, Serp1, Meox1, Hdlq48, Fancl, Stat4, Apobec1, Fcer1g, Gcgr, Clec1b, Lith6, Nek8, Chat, Slco1b2, Hdlq17, Gpr4, Dbm2, Gamt, Acsl1, Npy4r, SKC37, Sult1e1, Sgp2,
L11JUS19, Ctns, GENA341, Cq5, Muc1, Cps1, Sstr1, Cth, Fabp3, Fgf8, Nfatc1, Mc3r, Slc26a7, TGQ15, Slc22a12, Atp8a2, Hdlq39, LCH2, Il13ra1, KAL003, Msi1, Gja1, Dbts1, Hdlq10, Cyp2j5,
Arf6, Serpine1, Apoe, HLB529, Rhcg, Nox3, Foxo1, Slc14a1, Hdlq22, Kdm1a, Slc19a2, Cacnb3, Pdk1, Dhx58, Yaa, Cux1, Eif2ak3, Abcc2, Cyp46a1, Abcc6, Nt5e, Dok1, Phdlc2, Wfs1, Irf5,
Bsx, HLB245, Wnt2, Bcl2l2, Tec, Man1a2, Ccl3, RGSC333, Lmr11, Pnhdlc1, Tbxas1, Irs4, Ads4, RNL29, Tgfb3, Ptprv, Birc6, RGSC264, Slc1a3, Trpm2, Bbs4, Ctsb, Slc26a6, Mlxipl, Cdkn2d,
Hmox2, Ankrd26, Sgp1, Chldq7, FFAQ2, Prep, Hdlq26, Atp7a, Foxa1, Pitpna, Nphs1, Ttpa, Chd7, HLB241, Slc27a5, Bco1, Casp14, Jag2, Slc6a9, Ffar2, Traf2, Ltbp1, Nfib, GLS007, Tcq1,
Fshb, Sod2, Dnase1, OBRQ14, Cdx2, Idd23, Abcc1, Slc8a1, Slc6a4, Ffar3, RGSC263, Sat1, Gad2, E2f3, Chlq3, Il10, Il6st, Tcea1, Adcyap1, Gfi1b, Nfatc3, SKIMP, Stat1, Slc2a4, Hpx,
Ptf1a, Pfkm, Socs1, Phka1, Gaa, Dio1, Ffar1, Lrat, Lbp, Ehhadh, Ecel1, Uggt1, Actn4, Nidd4n, Prcp, Kcne2, Npc2, Gata6, Ppard, Ppp1r13l, Ethm3, Sec61a1, Hoxb, Dll4, Bcat2, Idd20,
Olfm4, Fzd1, TGQ20, Mthfr, E2f4, Hdlq20, Chrm5, Nr3c2, Slc23a1, Irf7, Hnf1a, Lipe, Phox2b, Nedd4l, Bglu3, Acox1, Gimap5, Dnaja3, Asgr2, Slc5a8, Mdk, Adra1b, Tnfaip8l2, Plast1a, Nfkbiz,
Lmna, Fabp2, Sox18, Plat, Alox12, Adrb2, Slc26a4, Sgk1, Lgr5, Chka, Csf1r, Ghrl, RGSC391, Plaur, Utp14b, E4f1, Bloc1s5, Tnf, Wwtr1, Icos, Slc31a1, Klf7, Rfk, Col1a1, Gper1,
Fgfr3, HLB237, Ednra, Cftr, Tcirg1, Lipq1, H6pd, Map3k4, HLB289, Idd13, Amacr, RGSC1501, Lore2, OBRQ13, Pthlh, Thbs1, Pcsk9, Adam10, Flt3, Grk5, Prlr, Dbts2, Gsta4, Nlrp3, Insq5,
Idd8, Celsr3, C2cd3, Hypch, Ubr5, Slc6a6, Hlq2, Fkbp8, Bcl11b, Gnrh1, Ccnd1, KAL004, Atp2a1, Idd5.2, Wasf2, Akr1c18, Chol7, Glrb, Dagla, Lnpep, Nfe2l1, Ppm1k, Trps1, Mir375, Tyrp1,
Smpd1, Rplag, RNL23, nma, Vmbic3, Ets1, Ikzf3, Nr0b2, Ptk2b, Scap, sho, Hlx, Kif7, Amhr2, FFAQ3, Vegfa, Rap1b, Pitx3, Pts, Igf2r, Ciita, Akt2, Crim1, Crebbp, Usp18,
Adcy8, Clcn5, Fkrp, Ptnu1, Ripk1, Igfbp3q2, Pltp, Clu, Itga1, Cacna1a, Ackr4, Slc3a1, Nhdlq9, Bckdk, Fgl2, Nr6a1, Trpv5, Esrra, Pf4, TGQ21, Traf3, Ulk2, Frk, Ppp1r3c, Ptprs,
Dsc1, Rcan1, Pdgfa, Igk, Pzp2, Grin1, Kitl, HLB476, Rasgrp2, DIWG1, Pwatq1, exf, Tgl1, Pnn, Ptger4, Tbx5, CHOHD3, RNL32, Fzd4, Pdss2, Ugt8a, Cyp4a14, Hcst, Cyp7a1, Sell, Hps5,
Taf10, Trim55, Avpr2, Thbs2, Vps54, Irak2, Hbb, Cidec, Ins1, Polb, Fabp1, Sox5, Gucy1b1, Maged1, Mme, Chldq3, Agt, Htas3, Hira, Pard3, AI848100, SHILT, Fabp5, Fem1b, Pla2g10,
Snta1, Tgq2, HLB211, Grk2, Tdmq1, Il17ra, Hp, STXBP3A, TGQ7, RGSC197, Trem2, Scnn1b, Zfp423, Angptl3, Mtrr, Myf5, Pdzk1, Il13ra2, Saa1, Cd2ap, Hlq1, Ncoa6, Mupm1, Pkdcc, Nidd3n,
Nfkb1, Ovol1, Ncf1, Map3k14, B4galt5, Sgcg, Hspa5, Slc14a2, TIMO, Cdc73, Dbm4, Chldq4, Gbx2, Mmp14, Il21r, Gprc6a, Rln1, Chldq9, Hlpx, Selenop, Soat2, Ca2, Mskt2, Six5, Lgdr2,
Smad7, Irs2, Flg, Pbx1, Upk2, Tph2, Pex11b, Scd2, Eif6, Epb42, ALBQ2, Pafah2, Itgal, Tacr1, Serpina6, Tradd, Cacna1b, Trim21, Aqp2, Edn1, Lats1, Dach1, Hfe, Gipr, Gstz1,
RGSC1196, Acd, Clic1, Rbpj, Aldh1a2, Htr2c, Prkcq, Hrh2, Lclat1, Mep1b, Upk3a, Fkbp1a, Scn2a, Cyp8b1, TCNQ1, Erbb2, Itgam, Plau, Dph1, SSRQ10, Ca14, Ptgdr2, RGSC733, Itprid2, Ethm1,
Idd5, Slc30a4, Lyst, Erbb3, Shh, Asgr1, Fech, Fbxw8, Mgat4a, Pigr, Cx3cl1, Pi4k2a, Gpbar1, Klra8, Acadl, Hps6, Ackr3, Apod, RGSC1361, Nck1, Hdlq7, Nod2, Clcn3, Ticam1, RGSC1851,
Unc93b1, Rasa3, Nr1h2, Lmr14, Cdkn2c, Asah2, Mcpt4, M3.8.6DJBA, Serpinb1a, Glp1r, Ttc7, Alox12b, Tgm2, mt-Co1, Hnf4a, Esrrg, Dll1, Ptger2, Ppia, Dnah11, SSRQ8, Tulp3, Ptnu4, HLB497, HLB388,
Robo3, Gad1, Eci1, Steap3, Gsk3a, HLB437, Phospq1, Fn1, Vps33a, HEM6, Rorc, Agpat2, Hdlq29, Igh-7, Gfus, Idd15, Dlk1, Relb, Idd21.2, Fzd3, Gusb, Rab27a, Hnf1b, Sdc3, Vmbic9,
Alx1, Igfbp4, Ccl16-ps, Slc4a11, Hyplip2, Pttg1, Nmu, Ppp3r1, Cckbr, Phox2a, Hba, Adk, Nr3c1, Pde3b, Gnmt, Cacna1g, Fgf9, Hells, Lpar3, Gnaz, Cpt1b, Hcar1, Ldb3, Slc10a2, Slc1a1,
Lith13, Atoh1, Sco2, Glis3, Gclm, Itpr2, Atp8b1, Lmx1b, Prdx2, Hps4, Phdlc1, Pla2g12b, Nr1h3, Musk, RGSC1666, Pla2g3, Ppp1r13b, Acta1, Tabw2, Ddah1, Nmur2, Dbsty4, RGSC25, Npbwr1, Card11,
Lif, Lifr, Adam19, G6pc1, Med31, cri, Ppargc1b, Idd21, Pmch, Cbs, MGB, Foxc2, Artles, Trp63, Sirt1, Lhx9, Hspa4l, Ppp3ca, Hdlq46, Epor, Agrp, Clps, Ate1, Nog, Serpina10, Sphk1,
Cga, Opa1, Cacnb2, Htr7, Nidd5k, Tglq3, Idd21.3, Sorbs1, Dnm1l, Abcb4, Foxm1, Kcnj6, Trip11, Pcsk2, Chol6, Syk, Sav1, Oprm1, Sox4, Itgad, Lprq3, Mta2, Otc, Cd59a, Alb,
HYPN3, Adar, Ctsl, Kcna5, Fga, Ager, Numb, Gpihbp1, Nek1, Tpp1, Hdlq35, Ppp1r3b, Ankrd11, Aqp11, Pdpk1, Ccm2, Pecam1, Ctsd, Nectin1, Vamp8, Ncor2, Slc12a1, Flt4, Pkd1, Mmp9,
Xrcc2, RGSC1662, Neurog3, Abcc9, Sim1, OBRQ16, Mc2r, Cxadr, Gauc, Sftpa1, Idd9.3, Wdr1, Ep300, Atp4a, Ilf3, CHOHR3, Mir126a, Pex5, T2dm2sa, Lox, Hmx3, Cnr1, Serpinf2, Vamp3, Sqstm1,
Ifnar1, Cdkn1b, Nr1h4, Slc27a4, Lmr3, Pcmt1, Hjv, Capn3, Myh11, Ift20, RGSC1663, Sall3, Ghr, Rbp4, Foxi1, TCNQ4, Papss2, Usp1, Faim, Gpx3, Cxcl16, Irs1, SSRQ5, Rdh1, Npc1,
Gucy1a1, Mapk8ip1, Pou2f2, Safb, Jarid2, Cdkn2a, Jun, n-TUtca2, Rnf128, Tbx20, Dbnl, Plxnd1, Chol10, Atg4b, Daglb, Il17rc, Tns2, Lrpap1, P2rx4, Tbc1d1, M4.8.4DJBA, Sharpin, Ubr1, Git1, Naca,
Tk2, Chlq4, Nqo1, Fglu2, Kirrel1, Hhex, Htr3a, Nobq2, ALBQ1, Slc18a2, Glul, Kif3a, Ly6e, Gnasas1, Mcpt1, Mep1a, Egfl7, Yy1, Galnt1, Nr4a2, Slc7a10, Cpt1a, Dbsty1, Hlq5, Irgm1,
Hdl35, GPG3, Cxcr2, Mgdr1, Xbp1, Cldn16, Acadvl, CHOHD4, Slc12a3, Mapk8ip3, Slc25a19, Nfat5, Foxh1, Angpt2, Tfrc, Baz1b, Cebpa, Dhcr7, Brd2, Plcb3, Ivns1abp, TGQ22, Hps1, Ptgs2, Plscr1,
Med1, Bdkrb1, Olig3, Apoh, Gli2, Neurod1, Cys1, Pgr, Mecom, Cq4, Rgs4, Lgdr1, Fkbp4, Serpind1, Rdx, RNL27, Sp7, Cd86, Pdx1, Hmga2, Spta1, Gcdh, Epcam, Inhbc, Aqp12,
Ednrb, Cd55, Cd151, Ghrhr, Cyp11b1, Twsg1, Pip5k1c
